GO term: deUFMylase activity
Species: Dictyostelium discoideum
Database: Gene Ontology annotations
Description: A thiol-dependent isopeptidase activity that cleaves UFM1 from a target protein to which it is conjugated.
Identifier: GO:0071567
Synonyms: UFM1 hydrolase activity
Parent terms: is a cysteine-type peptidase activity; is a ubiquitin-like protein peptidase activity
Aspect: molecular function
Evidence codes: IBA biological aspect of ancestor; IEA electronic annotation

Genes annotated directly (1):
- DDB_G0282953 (hypothetical protein): enables, IBA; IEA
